Compound: TIPRANAVIR
Species: Homo sapiens
Database: Probes & Drugs

Targets (31):
- ABCB11 (ATP binding cassette subfamily B member 11): biochemical pActivity 5.5
- ADORA3 (adenosine A3 receptor): biochemical pActivity 5.19
- ADRA1A (adrenoceptor alpha 1A): cellular pActivity 5.33
- ADRA2A (adrenoceptor alpha 2A): cellular pActivity 5.07
- ADRA2C (adrenoceptor alpha 2C): biochemical pActivity 4.6
- AGTR1 (angiotensin II receptor type 1): biochemical pActivity 4.96
- CCKAR (cholecystokinin A receptor): biochemical pActivity 4.57
- CHRM2 (cholinergic receptor muscarinic 2): cellular pActivity 5.2
- CTSD (cathepsin D): biochemical pActivity 4.82
- CTSE (cathepsin E): biochemical pActivity 5.05
- DRD1 (dopamine receptor D1): cellular pActivity 4.85
- ERVW-4 (endogenous retrovirus group W member 4): inhibitor; biochemical pActivity 7.52; cellular pActivity 7.52; drug target
- GABRA1 (gamma-aminobutyric acid type A receptor subunit alpha1): cellular pActivity 4.66
- GABRA2 (gamma-aminobutyric acid type A receptor subunit alpha2): cellular pActivity 4.66
- GABRB2 (gamma-aminobutyric acid type A receptor subunit beta2): cellular pActivity 4.66
- GABRG2 (gamma-aminobutyric acid type A receptor subunit gamma2): cellular pActivity 4.66
- GAG-POL: modulator
- HTR2A (5-hydroxytryptamine receptor 2A): cellular pActivity 4.96
- HTR2B (5-hydroxytryptamine receptor 2B): cellular pActivity 5.12
- MLNR (motilin receptor): biochemical pActivity 4.57
- NR1I2 (nuclear receptor subfamily 1 group I member 2): biochemical pActivity 6.58
- OPRD1 (opioid receptor delta 1): biochemical pActivity 4.8
- PDE4D (phosphodiesterase 4D): biochemical pActivity 4.54
- PGA5 (pepsinogen A5): biochemical pActivity 5.7
- PGR (progesterone receptor): biochemical pActivity 4.89
- PPARG (peroxisome proliferator activated receptor gamma): biochemical pActivity 5.16
- PTGS1 (prostaglandin-endoperoxide synthase 1): biochemical pActivity 5.24
- PTGS2 (prostaglandin-endoperoxide synthase 2): biochemical pActivity 5.42
- REP: biochemical pActivity 5.13
- SLC6A3 (solute carrier family 6 member 3): biochemical pActivity 4.57
- ZMPSTE24 (zinc metallopeptidase STE24): biochemical pActivity 5.92
